# negative regulation of cell communication

Organism: Canis lupus familiaris
Source: Gene Ontology annotations
Aspect: biological process
Further genes annotated only to more specific terms: 811
Evidence codes: IEA electronic annotation

Any process that decreases the frequency, rate or extent of cell communication. Cell communication is the process that mediates interactions between a cell and its surroundings. Encompasses interactions such as signaling or attachment between one cell and another cell, between a cell and an extracellular matrix, or between a cell and any other aspect of its environment.

Genes annotated directly (2):
- INHA (inhibin subunit alpha): involved in, IEA
- PTEN (phosphatase and tensin homolog): involved in, IEA

Identifier: GO:0010648
Parent terms: is a regulation of cell communication; is a negative regulation of cellular process
Regulates: negatively regulates cell communication
Child terms with annotated genes: negative regulation of signal transduction (781); negative regulation of hormone secretion (22); negative regulation of synaptic transmission (9); negative regulation of transmission of nerve impulse (3); negative regulation of Wnt protein secretion (1)
